# mitochondrial electron transport, cytochrome c to oxygen (GO:0006123)

Organism: Caenorhabditis elegans
Source: WormEnrichr library Coexpression Predicted GO Biological Process 2018
Set type: genes predicted for the term from their co-expression with genes already linked to it

Genes (182):
vps-28 ndub-3 spcs-1 pph-6 cox-4 serp-1.2 F56B3.11 rbx-1 rsp-2 snr-3 W09G3.8 rnp-3 ced-10 epg-9 cks-1 aps-2 C27F2.4 F53E10.6 arch-1 his-72 let-767 Y57E12AL.6 dss-1 arv-1 emc-6
rps-27 vha-10 snr-6 Y57A10A.29 csc-1 ceh-13 zmp-1 ned-8 W04C9.2 icd-1 rps-21 T27E9.2 iff-2 sod-1 mai-2 R06C1.4 snpn-1 ubc-18 let-70 mrpl-55 rsp-4 cap-2 tin-9.1 rab-14 Y54E10A.10
Y54G11A.9 T23G11.7 pptr-1 emg-1 rpl-11.2 F26D11.1 ife-2 F52B11.2 cmd-1 lsm-4 ags-3 tomm-20 atp-3 F25G6.8 snrp-3 spcs-2 uaf-2 sdhb-1 Y48A6B.3 snu-13 W04G3.5 pfd-1 copz-1 rpb-7 rnp-7
mog-3 F45H10.2 garr-1 hsb-1 isp-1 let-60 smo-1 ubl-5 C47G2.3 vha-2 sec-61.G arx-6 cyn-5 sec-61.B dlc-1 lsm-5 fkb-2 cox-7C arf-1 sek-3 lsm-3 dpy-30 exc-9 goa-1 mdt-19
snr-5 fkb-1 rnp-2 rsl-24D1 fox-1 C43E11.9 tppp-1 phip-1 cox-5B tmed-4 rnh-1.0 ced-6 hadb-1 dad-1 let-607 C14B9.10 cox-6A sftb-6 mig-2 ceh-21 smu-2 emre-1 knl-3 F37F2.2 vha-17
lin-26 flwr-1 F49C12.11 tin-10 rsp-6 fnta-1 let-381 arx-7 F22B5.10 asg-1 sec-11 ergi-3 atp-5 lsm-1 apc-11 snr-1 mrps-16 rer-1 rpl-29 unc-62 mdt-18 Y82E9BR.3 his-71 C01A2.4 kin-10
Y41E3.8 srdf-2.2 ddp-1 F54E7.9 elof-1 pigu-1 tin-13 snr-4 ubc-3 mag-1 maea-1 rsp-8 gnrr-2 lmtr-2 rib-2 snr-7 rsp-3 cup-2 bli-5 sdhd-1 tomm-7 mlc-5 cdc-73 lin-40 lgg-2
sucl-1 ZK512.4 lnp-1 taf-10 lig-4 hrpa-2 cox-5A
